PID_TXA2PATHWAY
Rattus norvegicus, MSigDB C2, Enrichment Map gene sets

Note: members projected from human orthologs

Genes (54):
Tgm2, Prkcb, Vcam1, Prkaca, Grk2, Gnai2, Syk, Gna12, Blk, Prkcq, Mapk11, Prkch, Gna13, Tbxa2r, Gnb1, Plcb2, Akt1, Gna14, Ptgdr, Rab11a, Fgr, Gnaq, Egfr, Arrb2, Lyn,
Mapk14, Src, Nherf1, Gna11, Rac1, Arr3, Egf, Nos3, Dnm1, Pik3cg, Prkcd, Grk3, Pik3r6, Prkca, Rhoa, Gnb5, Yes1, Fyn, Ptgir, Arhgef1, Prkcz, Pik3r5, Sele, Icam1, Gna15,
Lck, Hck, Prkcg, Prkce
